Organism: Homo sapiens
Source: Harmonizome dataset DGIdb Drug Targets 2026
Set type: drug
Association: protein-drug associations by data aggregation and curation
Measurement: association by data aggregation

Genes (12):
- CYP51A1 (cytochrome P450 family 51 subfamily A member 1)
- KCNE2 (potassium voltage-gated channel subfamily E regulatory subunit 2)
- KCNE1 (potassium voltage-gated channel subfamily E regulatory subunit 1)
- ALB (albumin)
- CYP3A5 (cytochrome P450 family 3 subfamily A member 5)
- CYP2C9 (cytochrome P450 family 2 subfamily C member 9)
- TARDBP (TAR DNA binding protein)
- HSP90AA1 (heat shock protein 90 alpha family class A member 1)
- CYP2C19 (cytochrome P450 family 2 subfamily C member 19)
- CYP1A2 (cytochrome P450 family 1 subfamily A member 2)
- CYP2D6 (cytochrome P450 family 2 subfamily D member 6 (gene/pseudogene))
- CYP3A4 (cytochrome P450 family 3 subfamily A member 4)

Gene set: FLUCONAZOLE
A member of the class of triazoles that is propan-2-ol substituted at position 1 and 3 by 1H-1,2,4-triazol-1-yl groups and at position 2 by a 2,4-difluorophenyl group. It has been shown to exhibit antifungal activity. (Chemical Entities of Biological Interest Ontology, CHEBI_46081)
Link: https://dgidb.org/results?searchType=drug&searchTerms=FLUCONAZOLE
